# inositol-5-diphosphate-1,2,3,4,6-pentakisphosphate diphosphatase activity

Organism: Drosophila melanogaster
Source: Gene Ontology annotations
Aspect: molecular function
Evidence codes: IBA biological aspect of ancestor

Catalysis of the reaction: 5-diphospho-1D-myo-inositol 1,2,3,4,6-pentakisphosphate + H2O = 1D-myo-inositol 1,2,3,4,5,6-hexakisphosphate + phosphate + H+.

Genes annotated directly (1):
- Aps (Aps pyrophosphatase): enables, IBA

Identifier: GO:0052845
Parent terms: is a inositol diphosphate pentakisphosphate diphosphatase activity
